NPAS1 (neuronal PAS domain protein 1)
Homo sapiens, ChEA3 tissue library, heart

Content: genes co-expressed with the factor in samples of this tissue

Co-expressed genes (300):
SLC4A11, FAM131B, ANKRD24, FBXL16, CACNG7, ZNF581, AEN, RELL2, DBNDD1, CARMIL2, ETV4, TKT, BAIAP2L2, METTL27, UNC5A, PALM3, BBC3, DDIT4, FCHO1, LARGE2, M1AP, CD19, RHOV, PIP5KL1, CPNE9,
CNIH2, KIF5A, SEPHS1, NACC1, CARMIL3, CAPG, CYP2S1, EPHA1, TRIP6, ECEL1, PYCARD, GRB7, KRTCAP3, LHFPL4, AP1M2, CLN8, GABRA5, NANOGP8, POU5F1, ELMO3, CKMT1A, RP11-240B13.2, KLF16, DPPA2, PLCB3,
PRKCG, PODXL2, ACTG1, SYT3, GPRIN1, RTN4R, VARS1, TTLL12, DPP3, CILP2, EEF1A1P17, BRSK2, CBLC, TERT, BAX, MAD2L2, NPM3, TMEM132D, DPEP3, TOP1MT, AC104131.1, SUSD3, TUBB3, NAGS, RP11-104D3.2,
RHEBL1, ZNF296, CRYBG2, SYNGR3, PIF1, FGF4, STXBP2, MATK, ARHGEF16, ACTBP2, CLDN6, SLC52A2, PCSK9, UTF1, EPHX3, HTR2C, CKMT1B, CRIPTO3, KREMEN2, ERCC2, GLDC, CALB1, RASAL1, ACOT7, FKBP1B,
SLC25A22, SNRPB, C19orf84, TMEM125, TAFA5, IPO4, MAP1S, SULT4A1, SACK1G, GUCA1A, PMAIP1, NANOGP2, TLCD1, RASSF7, FBXO2, TMEM59L, ZDHHC22, PIPOX, SCAMP5, RTBDN, ZMYND19, RAB34, CDC20, ACTB, FOXH1,
RCE1, P2RX2, MEIOB, FAM220CP, PES1, PKMYT1, GABRQ, CLDN3, DPF1, APRT, PYY, NLRP2, EEF1A1P15, CHEK2, PDE6G, PRELID1, TFE3, UNC13A, PSRC1, PYCR1, CBS, KCNQ2, CAD, EFNA3, KLK13,
C1orf94, GRIN1, SLC25A1, SLC1A5, ALPG, CRB3, CRIPTO, C1QL2, NCLN, PDZD4, FA2H, VSTM2B, ADGRG5, SPSB2, CRYGEP, LSR, KCND1, RP11-214N15.5, SNRPA, CTDP1, FGF19, YIF1B, TUBB8P7, TRIM46, SYT6,
TRAF7, RPSAP28, WDR46, PHC1, VSIG10L, RRP9, MAPK7, THOC6, KLHL17, FNDC11, GAREM2, RP11-759L5.2, CAMK2N2, NUDT1, TCERG1L, VAT1, SNCB, NLE1, RCC2, CLDN7, KCNS1, MAGEA4, ZSCAN10, RPL4P3, ZNF165,
FXYD7, MT1G, CAMKV, PISD, PFN1, HMGA1P1, C8orf58, CTD-2063L20.1, PADI3, UBBP1, CD164L2, FAM120A2P, KLK8, POU3F1, HAS3, SPATA2L, GAPDHP65, ZFP42, SLC75A1, TEDC2, CLIP2, TP53, UTP18, ABRACL, YDJC,
STX1B, HRH3, EEF1A1P38, ECEL1P1, NMU, RPL8, KDF1, SYT5, PRSS8, RTP1, HTR3A, LPCAT1, EEF1A1P7, TUBB8, NYAP1, CCDC137, PKM, PTPRN, MEF2B, RPL10L, CATSPERQ, PRR35, UBBP4, CORO1B, PHF13,
SLC45A3, MAGED4B, EEF1A1P12, CDCA5, VRTN, DRD4, CNMD, JPH4, RP11-307I14.2, DNMT3B, EIF5A, BCL2L12, KCTD5, CRMP1, GPC2, C13orf42, CDC20P1, TEX19, RNASEH2A, CCNE1, GPR143, HES6, PPP1R14B, ZSWIM4, SLC39A1,
SPATC1L, AKR1A1, RP11-389O22.4, BOP1, ALYREF, GAPDHP63, CCDC92B, AGTRAP, MROH3P, UBE2SP2, RPSAP11, TRIM28, ACD, PKP3, RPS6KA1, RPS23P7, GPC4, ABHD12B, SOX15, CHGA, RBM46, LPAR2, GNG4, PDF, RP11-543B16.2
